# acid phosphatase complex

Organism: Mus musculus
Source: Gene Ontology annotations
Aspect: cellular component
Evidence codes: ISO sequence orthology

A protein complex which is capable of acid phosphatase activity.

Genes annotated directly (1):
- Acp3 (acid phosphatase 3): part of, ISO

Identifier: GO:1904097
Parent terms: is a phosphatase complex
